Organism: Mus musculus
Source: MSigDB 2026.2.Mm, GO biological process

Members (64):
Adamts1, Adrm1, Afp, Agt, Amh, Arrb1, Arrb2, Bmpr1b, Casp2, Casp3, Chrna7, Edn2, Ereg, Esr1, Fancb, Foxo3, Fshb, Fshr, Fzd4, Gas2, Gdf9, Gm28040, Gpr149, Grk2, Inhba,
Lep, Lhcgr, Mfn2, Mmp19, Mmp2, Mstn, Myh9, Nos3, Notch1, Nppc, Npr2, Npy5r, Nr5a1, Nr5a2, Nrip1, Oas1d, Pde4d, Pdgfra, Pgr, Pla2g4a, Plekha1, Ptger4, Ptprn, Ptx3, Retn,
Runx1, Scaper, Schip1, Sgpl1, Sirt1, Slit2, Slit3, Sohlh2, Src, Stat5a, Stat5b, Tnfaip6, Zfp830, Zp3

Gene set: GOBP_OVULATION_CYCLE_PROCESS
ovulation cycle process
Exact source: GO:0022602
